Organism: Rattus norvegicus
Source: Gene Ontology annotations
Aspect: molecular function
Evidence codes: EXP inferred from experiment; IDA direct assay; IEA electronic annotation; ISO sequence orthology; ISS sequence or structural similarity

Genes annotated directly (5):
- Slc38a1 (solute carrier family 38, member 1): enables, IDA PMID:11692272; EXP PMID:11756489; EXP PMID:12684517; ISO
- Slc38a2 (solute carrier family 38, member 2): enables, EXP PMID:10747860; IDA PMID:10811809; EXP PMID:10859363; EXP PMID:11756489; 4 more
- Slc38a4 (solute carrier family 38, member 4): enables, EXP PMID:11118514; ISS; IEA; ISO
- Slc6a15 (solute carrier family 6 member 15): enables, ISS; ISO
- Slc6a19 (solute carrier family 6 member 19): enables, ISS; ISO

Further genes annotated to more specific terms (1):
- Slc38a7 (solute carrier family 38, member 7)

GO term: alanine:sodium symporter activity
Enables the transfer of a solute or solutes from one side of a membrane to the other according to the reaction: alanine(out) + Na+(out) = alanine(in) + Na+(in).
Identifier: GO:0015655
Synonyms: sodium:alanine symporter activity
Parent terms: is a amino acid:sodium symporter activity; is a organic acid:sodium symporter activity; is a alanine transmembrane transporter activity
Child terms with annotated genes: L-asparagine:sodium symporter activity (5); L-glutamine:sodium symporter activity (1)
